# ADNP (activity dependent neuroprotector homeobox)

Organism: Homo sapiens
Source: ChEA3 tissue library, retina
Content: genes co-expressed with the factor in samples of this tissue

Co-expressed genes (300):
ZNF137P, CASK, ZNF551, RBMX, JADE3, SRSF6, TAF4, SON, TTI1, PAXBP1, OGT, ZNF182, RBM39, CASC3, C21orf91, SS18L1, MED12, PHF6, DCAF7, PLCG1, RGL4, ZNF235, ZNF550, YPEL1, ASXL1,
NONO, SRRD, ZNF211, PCBP2, ZNF146, RPRD1B, IST1, ZNF337, ZNF266, ZNF45, EWSR1, RALGAPB, ZNF711, ZNF227, ZMYM3, CARD8, STX16-NPEPL1, MSL1, SYNRG, ZNF175, ZNF134, PAFAH1B1, NINL, CH17-258A22.4, SETD5,
RBBP9, YWHAE, VN1R108P, ZNF841, ZNF260, RAB11FIP1P1, RTL5, RBM12, MTCL2, WSB1, HEATR6, RAE1, CBFA2T2, DNMT3B, ZNF586, DLG3, ZNF320, SPIN3, SRRM2, TTC28, MBTD1, DYNC1LI2, SPIN4, ZNF417, ZNF776,
IPO5P1, DNAAF9, DDX17, HNRNPA3, ZNF749, NCOA5, DDX5, TTC3, EIF3L, BRWD3, H1-0, HMGXB4, DPY19L3, ZFP90, AC006449.1, AC006449.2, WDR82, AMER1, NUDT11, ZIC3, TMSB15B, BAZ2A, PITPNB, MTMR4, SUGP2,
ZNF473, ZNF160, UBTD2, FUS, ZBTB33, GOLGA6L9, RALGAPA2, TMEM121B, INSM1, ILF3, ZMAT1, NOVA2, CPSF7, ZNF846, TRA2A, ANKFY1, NCBP3, ZNF664, ZNF507, HNRNPA2B1, ZNF738, MED14, NPEPPS, CBX1, SF1,
ARMCX5, RNF24, DDX39B, ZNF443, RP5-981L23.2, ZNF878, CYP2D6, RPL23AP81, RAB28P5, STRADA, RP11-242D8.2, SCAF4, TGIF2, SMARCE1, CTA-246H3.11, SMC1A, ZNF528, MCM3AP, RP4-669P10.19, ZNF845, ZNF781, FBXO11, TRAPPC13P1, RBM41, SPRY3,
LUC7L3, LTN1, KDM6A, ZNF154, PPP4R1L, PCDH19, HNRNPUL2, ZNF304, FMR1, ZCCHC18, SMIM17, SCML2, ZNF69, POLG2, ZNF627, HNRNPH3, SMAD4, LSM14B, SPAG9, MORC2, ACIN1, BRD2, HNRNPD, THOC2, GPR173,
ZNF607, ERVK3-1, CTD-2331H12.5, ZCCHC14, DDX42, ZNF133, HIP1, RAB2B, ELMO2, ZNF587B, RNFT1, IGLV5-52, CEP95, ZNF83, RP11-258C19.4, MKS1, TP53BP1, SF3A1, RIBC2, ARK2C, ZNF404, TEX14BP, CD24, SLC7A3, HIC2,
ZNF833P, ZNF112, TMSB4XP6, ZNF682, KIZ, CMIP, SEZ6L, ZBED4, OFD1, PRR14L, GABPA, LRRC37B, ZNF180, NIPSNAP1, TSLIG3B, GID8, HDAC6, KIAA0753, PANK2, ZNF350, RTL6, NREP, POGZ, AP2B1, GOLGA6L4,
USP43, HMGB3, KHDRBS1, GSE1, TARDBP, FAM217B, H2BW2, CTD-2027I19.2, ACTR5, CTPS2, ZNF558, OLIG2, DGCR8, MTCYBP21, CTD-2224J9.8, ZNF587, ZNF610, NKRF, ZC3H7A, PATZ1, ZNF280C, ZNF565, DRICH1, ZNF836, LOC102724594,
ZIK1, RP11-15H20.8, ZNF222, ZNF343, VEZF1, SSH2, NCOA6, EIF4G2, FERP1, PHC1, PHF8, SMARCD1, CTD-2583A14.11, SCML2P2, LL0XNC01-116E7.1, LUC7L2, MUM1, RBFOX2, ZNF532, NPIPA7, MT-CO3, PKNOX1, ZNF606, HMGN1, RFPL3S,
RPAIN, DCTN4, PBX2, FNBP1L, CRYZL1, KLHL14, AF011889.5, WASF1, MMD, THOC1, RP11-255H23.2, ANKHD1-EIF4EBP3, ZNF708, C20orf96, CRKL, GTF2IP4, SEPTIN3, POLR3F, TMSB15A, GRK3, ZNF397, ZKSCAN2, CCP110, LRRC3, GTF2IP1
